Organism: Candida albicans SC5314
Source: Gene Ontology annotations
Aspect: molecular function
Evidence codes: IBA biological aspect of ancestor; IEA electronic annotation

Genes annotated directly (4):
- CAALFM_C305120CA (tubulin-binding prefolding complex subunit): enables, IBA
- CAALFM_CR04650WA (uncharacterized protein): enables, IBA
- NUM11: enables, IBA
- STU2: enables, IEA

Further genes annotated to more specific terms (32):
ASE1, DAD1, DAD4, DAM1, ASK1, KIP4, CAALFM_C111250WA, HSK3, DUO1, CAALFM_C102100WA, DAD2, CAALFM_CR01070WA, SPC98, SPC34, CAALFM_C301070CA, MGM1, KIP2, CAALFM_C201730WA, RAT1, CAALFM_C204410WA, DAD3, VPS1, SPC97, DNM1, CAALFM_C307770CA,
KIP3, KAR3, KIP1, SPC19, CAALFM_C406160WA, KEM1, CAALFM_C107360WA

GO term: tubulin binding
Binding to monomeric or multimeric forms of tubulin, including microtubules.
Identifier: GO:0015631
Parent terms: is a cytoskeletal protein binding
Child terms with annotated genes: microtubule binding (30); alpha-tubulin binding (2); gamma-tubulin binding (2); beta-tubulin binding (1)
